M16.14
Homo sapiens, BloodGen3 blood transcription modules

Module aggregate: A6
Method: co-expression across 16 blood transcriptome conditions

Genes (89):
- POMT1 (protein O-mannosyltransferase 1)
- EDC3 (enhancer of mRNA decapping 3)
- GSTT1 (glutathione S-transferase theta 1)
- CSNK1E (casein kinase 1 epsilon)
- CAD (carbamoyl-phosphate synthetase 2, aspartate transcarbamylase, and dihydroorotase)
- GTF2H4 (general transcription factor IIH subunit 4)
- SGSM3 (small G protein signaling modulator 3)
- CYB561 (cytochrome b561)
- RMND5B (required for meiotic nuclear division 5 homolog B)
- ATXN7L2 (ataxin 7 like 2)
- IPO4 (importin 4)
- NAGLU (N-acetyl-alpha-glucosaminidase)
- CABLES2 (Cdk5 and Abl enzyme substrate 2)
- PIDD1 (p53-induced death domain protein 1)
- TWNK (twinkle mtDNA helicase)
- PLCD1 (phospholipase C delta 1)
- SART3 (spliceosome associated factor 3, U4/U6 recycling protein)
- CLUH (CLUH binding protein of NUMT mRNA)
- CAPN3 (calpain 3)
- TPM2 (tropomyosin 2)
- ARRDC1 (arrestin domain containing 1)
- MECP2 (methyl-CpG binding protein 2)
- AP5S1 (adaptor related protein complex 5 subunit sigma 1)
- AACS (acetoacetyl-CoA synthetase)
- SNTA1 (syntrophin alpha 1)
- HYOU1 (hypoxia up-regulated 1)
- NOP2 (NOP2 nucleolar protein)
- ABCF3 (ATP binding cassette subfamily F member 3)
- NEURL4 (neuralized E3 ubiquitin protein ligase 4)
- TMEM9 (transmembrane protein 9)
- ATXN2L (ataxin 2 like)
- CECR7 (cat eye syndrome chromosome region, candidate 7)
- VAC14 (VAC14 component of PIKFYVE complex)
- SMAD7 (SMAD family member 7)
- G6PC3 (glucose-6-phosphatase catalytic subunit 3)
- UAP1L1 (UDP-N-acetylglucosamine pyrophosphorylase 1 like 1)
- CAMK1 (calcium/calmodulin dependent protein kinase I)
- MED24 (mediator complex subunit 24)
- TBX19 (T-box transcription factor 19)
- TIMM44 (translocase of inner mitochondrial membrane 44)
- FAM78A (family with sequence similarity 78 member A)
- MAGED2 (MAGE family member D2)
- FAHD2B (fumarylacetoacetate hydrolase domain containing 2B)
- BMF (Bcl2 modifying factor)
- NABP2 (nucleic acid binding protein 2)
- PEX14 (peroxisomal biogenesis factor 14)
- PIGO (phosphatidylinositol glycan anchor biosynthesis class O)
- ZNF513 (zinc finger protein 513)
- ADCK1 (aarF domain containing kinase 1)
- EPHB6 (EPH receptor B6)
- ABHD12 (abhydrolase domain containing 12, lysophospholipase)
- PALS1 (protein associated with LIN7 1, MAGUK p55 family member)
- LOC338799
- INPP5E (inositol polyphosphate-5-phosphatase E)
- BRICD5 (BRICHOS domain containing 5)
- ZSCAN9 (zinc finger and SCAN domain containing 9)
- TMEM214 (transmembrane protein 214)
- FHIP2B (FHF complex subunit HOOK interacting protein 2B)
- HMG20A (high mobility group 20A)
- SNORA10 (small nucleolar RNA, H/ACA box 10)
- FAM193B (family with sequence similarity 193 member B)
- B3GAT3 (beta-1,3-glucuronyltransferase 3)
- RHOF (ras homolog family member F, filopodia associated)
- GATA2 (GATA binding protein 2)
- CYP4F12 (cytochrome P450 family 4 subfamily F member 12)
- PPARD (peroxisome proliferator activated receptor delta)
- LOC348262
- MBD3 (methyl-CpG binding domain protein 3)
- HAUS8 (HAUS augmin like complex subunit 8)
- ZNF276 (zinc finger protein 276)
- VAV3 (vav guanine nucleotide exchange factor 3)
- LTBP4 (latent transforming growth factor beta binding protein 4)
- VAT1 (vesicle amine transport 1)
- CD99L2 (CD99 molecule like 2)
- NAA80 (N-alpha-acetyltransferase 80, NatH catalytic subunit)
- LOC645904
- SELENOM (selenoprotein M)
- ATRIP (ATR interacting protein)
- PTGDS (prostaglandin D2 synthase)
- SLC4A2 (solute carrier family 4 member 2)
- CARNS1 (carnosine synthase 1)
- AMDHD2 (amidohydrolase domain containing 2)
- PPP1R12C (protein phosphatase 1 regulatory subunit 12C)
- TTI1 (TELO2 interacting protein 1)
- KIFC2 (kinesin family member C2)
- ATP13A2 (ATPase cation transporting 13A2)
- SLC29A3 (solute carrier family 29 member 3)
- CLIP2 (CAP-Gly domain containing linker protein 2)
- U2AF1L4 (U2 small nuclear RNA auxiliary factor 1 like 4)
